GO term: eisosome
Species: Saccharomyces cerevisiae S288C
Database: Gene Ontology annotations
Description: A cell part that is composed of the eisosome membrane or MCC domain, a furrow-like plasma membrane sub-domain and associated integral transmembrane proteins, and the proteins (eisosome filaments) that form a scaffolding lattice on the cytoplasmic face. Eisosomes broadly affect overall plasma membrane organization.
Identifier: GO:0032126
Parent terms: is a cellular anatomical structure
Child terms with annotated genes: eisosome filament (2); eisosome membrane domain/MCC (1)
Aspect: cellular component
Evidence codes: IBA biological aspect of ancestor; IDA direct assay; IEA electronic annotation; IGI genetic interaction

Genes annotated directly (20):
- CAN1 (arginine permease CAN1): located in, IDA PMID:15536122; IDA PMID:29402931
- EIS1 (Eis1p): is active in, IBA | located in, IDA PMID:19269952; IDA PMID:20526336; IGI with PIL1 PMID:20526336
- FHN1 (Fhn1p): is active in, IBA
- FMP45 (Fmp45p): located in, IDA PMID:11784867
- FUR4 (uracil permease): located in, IDA PMID:15536122
- LSP1 (lipid-binding protein LSP1): located in, IDA PMID:16496001; IEA
- LYP1 (lysine permease): located in, IDA PMID:29402931
- NCE102 (Nce102p): is active in, IBA
- PIL1 (lipid-binding protein PIL1): located in, IDA PMID:16496001; IDA PMID:22869600; IEA
- PKH2 (serine/threonine protein kinase PKH2): is active in, IDA PMID:37387118
- PMA1 (H(+)-exporting P2-type ATPase PMA1): located in, IDA PMID:15536122
- PST2 (flavodoxin-like fold family protein): located in, IDA PMID:38096056; IEA
- RFS1 (flavodoxin-like fold family protein): located in, IDA PMID:38096056
- SEG1 (Seg1p): located in, IDA PMID:19269952; IDA PMID:22869600
- SUR7 (Sur7p): located in, IDA PMID:11784867; IDA PMID:16496001
- TAT2 (aromatic amino acid transmembrane transporter TAT2): is active in, IDA PMID:35031272
- YCP4 (flavodoxin-like fold family protein): located in, IDA PMID:38096056; IEA
- YGR130C (uncharacterized protein): is active in, IDA PMID:19064668 | located in, IDA PMID:19269952
- YGR237C (uncharacterized protein): is active in, IDA PMID:37387118
- YNL194C (uncharacterized protein): located in, IDA PMID:11784867

Further genes annotated to more specific terms (1):
- XRN1 (chromatin-binding exonuclease XRN1)
